Organism: Drosophila melanogaster
Source: FlyEnrichr library GO Molecular Function 2018
Set type: genes annotated to a Gene Ontology molecular function

Genes (11):
CG11726, CG4679, CG7488, eIF1, eIF4B, eIF4H1, eIF4H2, kra, mIF3, pix, Zfrp8

Set: ribosomal small subunit binding (GO:0043024)
